Organism: Homo sapiens
Source: Rat Genome Database disease ontology annotations
Evidence codes: IAGP association of genotype and phenotype

Genes annotated directly (1):
- ALDH7A1 (aldehyde dehydrogenase 7 family member A1): IAGP from ClinVar; IAGP from OMIM; IAGP from ClinVar PMID:16199547; 13 more

Disease: early-onset vitamin B6-dependent epilepsy 4
A pyridoxine-dependent epilepsy that has material basis in homozygous or compound heterozygous mutation in the ALDH7A1 gene on chromosome 5q23.2.
Identifier: DOID:0070519
Synonyms: AASA dehydrogenase deficiency; antiquitin deficiency; EPEO4; EPILEPSY, EARLY-ONSET, 4, VITAMIN B6-DEPENDENT; PDE-ALDH7A1
Parent terms: is a pyridoxine-dependent epilepsy
